Organism: Homo sapiens
Source: DisGeNET, all sources
Class: Disease or Syndrome

Score below 0.1, mostly text-mined (7):
- IFNG (interferon gamma)
- CASP9 (caspase 9)
- CD19 (CD19 molecule)
- ZBTB32 (zinc finger and BTB domain containing 32)
- IL22 (interleukin 22)
- NBPF1 (NBPF member 1)
- NBPF15 (NBPF member 15)

Disease: Systemic viral infection
UMLS: C4285789
